microRNA set: mir-3072
Organism: Mus musculus
Source: miEAA, miRBase Family precursor

microRNAs (1):
- mmu-mir-3072
